GOBP_HEPATOCYTE_PROLIFERATION
Mus musculus, MSigDB 2026.2.Mm, GO biological process

hepatocyte proliferation

Exact source: GO:0072574

Members (33):
Cdkn2a Ceacam1 Ceacam2 Cebpb Cflar Cpb2 Fgf1 Fgf18 Fgl1 Gli1 Hpn Ifng Il18 Il6 Itpr1 Lims1 Lims2 Mdk Med1 Mki67 Notch2 Plau Prox1 Ptn Rps6ka1
Rtn4 Smo Sulf2 Tgfa Tnf Tnfaip3 Wnt3a Xbp1
